GO term: positive regulation of cartilage development
Species: Macaca mulatta
Database: Gene Ontology annotations
Description: Any process that increases the rate, frequency, or extent of cartilage development, the process whose specific outcome is the progression of the cartilage over time, from its formation to the mature structure. Cartilage is a connective tissue dominated by extracellular matrix containing collagen type II and large amounts of proteoglycan, particularly chondroitin sulfate.
Identifier: GO:0061036
Parent terms: is a positive regulation of developmental process; is a positive regulation of multicellular organismal process; is a regulation of cartilage development
Regulates: positively regulates cartilage development
Child terms with annotated genes: positive regulation of chondrocyte differentiation (11)
Aspect: biological process
Evidence codes: IEA electronic annotation; ISS sequence or structural similarity

Genes annotated directly (3):
- BMPR1B (bone morphogenetic protein receptor type 1B): involved in, ISS
- BMPR2 (bone morphogenetic protein receptor type 2): involved in, ISS
- SOX9 (SRY-box transcription factor 9): involved in, IEA; ISS

Genes annotated directly: involved in, IEA (8):
- SOX6 (SRY-box transcription factor 6)
- BMP4 (bone morphogenetic protein 4)
- ZBTB16 (zinc finger and BTB domain containing 16)
- GDF2 (growth differentiation factor 2)
- SOX5 (SRY-box transcription factor 5)
- MDK (midkine)
- BMP10 (bone morphogenetic protein 10)
- BMP2 (bone morphogenetic protein 2)

Further genes annotated to more specific terms (7):
GDF5, GDF6, LOXL2, PKDCC, SMAD3, SMAD7, ZNF219
